PMC9899888-DataSheet 1.csv--DR-Down
Homo sapiens, Enrichr library Rummagene signatures

Study: PMC9899888
Set type: gene sets mined from supplementary tables of open-access papers
Resource: https://rummagene.com/

Labelled down (418):
ABCC4, ACOT1, ACOT2, ACTR3B, AFMID, AGMAT, AICDA, AIFM1, AK4, AK4P3, ALPK2, ALYREF, ANP32A, ANP32CP, APP, ARHGAP24, ARHGEF12, ARID4B, ARMCX2, ARMCX3, ASB3, ATAD3A, ATAD3B, ATAD3C, ATP5MC2,
ATP6V1G2, ATP8B2, ATXN10, B9D1, BAD, BAHD1, BAIAP2L1, BASP1, BBLN, BBS10, BCAS2, BCL2L1, BEND3, BEX1, BEX2, BEX3, BIK, BLK, BNIP3L, BRSK1, BSPRY, BTBD3, BZW2, CAMK1D, CAMP,
CASD1, CASP7, CCL22, CCL4, CCL4L1, CCL4L2, CCM2, CCNDBP1, CD226, CD40, CDC14B, CDC14C, CDC25A, CDC42, CEACAM1, CEACAM5, CEACAM6, CEACAM7, CEP162, CHMP3, CIBAR1, CLEC4E, CMBL, CMTM3, CMTM6,
COQ6, CREB5, CRYL1, CSTPP1, CTBP2, CTSO, CTTN, CXCL10, CYB5R2, DACT3, DALRD3, DBN1, DBNDD1, DENND5A, DHODH, DHX32, DISP1, DMKN, DNAAF19, DNAJC2, DPP7, DSC3, DSG2, DTX1, DTX3L,
DUSP14, ECE2, EEF1B2, EEF2KMT, ELL3, ENDOG, ENTPD1, EOLA1, EOLA2, EPB41, ERCC1, ERO1B, ETV5, EVI5L, EXOC6, FAM167A, FAM171A1, FAM241A, FAM81A, FAM86B1, FAM86B2, FARP1, FBXO10, FBXO30, FDXACB1,
FHIT, FOXO3, FRMD4A, FSTL3, GABARAPL2, GALNT11, GAMT, GATD3, GBE1, GCSAM, GET3, GFM2, GGT1, GGT2P, GGT3P, GGTLC1, GGTLC2, GGTLC3, GIMAP5, GLIPR2, GNL3L, GOLM1, GPR15, GPR55, GPR75-ASB3,
GRAP, GRAPL, GSDMA, GTF2H1, GTF3C4, HAT1, HFE, HLA-DOB, HLA-DRB1, HLA-DRB3, HLA-DRB4, HLA-DRB5, HNRNPA1, HNRNPA1L2, HNRNPA1L3, HNRNPLL, HSD17B11, HSPD1, HSPE1, ICMT, ID3, IFNLR1, IFT81, IGF2BP3, IGSF3,
IL16, IL23A, IMMP2L, IQCK, IRF2BP2, IRF7, ITPA, JADE3, JARID2, KCND2, KIAA0513, L3MBTL4, LACC1, LARGE1, LGALS9, LGALS9B, LGALS9C, LOXL3, LRFN4, LRG1, LRRC61, LRRC8B, LRTOMT, LSAMP, MAD2L1BP,
MAGED2, MAGEE1, MAL, MAMSTR, MAP2K6, MAP3K7, MATK, MATR3, MBLAC2, MBTPS2, MCMBP, MCRS1, MFSD2A, MRRF, MSRA, MYH10, NANOS3, NAPSA, NAT1, NAT2, NCBP2, NCBP2L, NDUFC2, NDUFC2-KCTD14, NEMP2,
NFIL3, NIT1, NME1-NME2, NME2, NME2P1, NPEPPS, NRIP1, NSF, NSL1, NUP62CL, OMA1, OXLD1, P4HA2, PAQR8, PCGF6, PDCD6IP, PEG10, PGAM1, PGAM4, PHC1, PHF23, PHKA1, PHOSPHO2, PHYH, PI15,
PIEZO2, PIN4, PLA2G4C, PLAAT3, PLBD2, PLD6, PLEKHF2, PLLP, PNMA1, PNPLA8, PNPO, PNRC2, POLD2, POLR2K, PPID, PPIL3, PPM1E, PPM1G, PRDM11, PRICKLE2, PRIM2, PRKCE, PRMT2, PRMT6, PRR5,
PRXL2C, PSG1, PSG3, PSG4, PSG6, PSG7, PSG8, PSG9, PSMC6, PTK2, RAB33B, RAB40A, RAB40AL, RAB40B, RAD51B, RANBP2, RANGRF, RAP1GAP, RASGRP1, RBM15B, RGL1, RHOF, RNASE4, RNF103-CHMP3, RNF125,
RNF32, RNF6, RNFT2, RPL14, RPL8, RPP25L, RPS23, RRM2B, RRP7A, RRP7BP, RTL6, S100A11, SALL2, SCIMP, SDR42E1, SERTAD3, SFXN2, SGCE, SIT1, SLC25A26, SLC29A4, SLC35F6, SLC6A4, SLC8A3, SLF1,
SMIM14, SMN1, SMN2, SNN, SNRPD3, SNX15, SOCS1, SOCS2, SPACA6, SPAST, SPATC1L, SPC25, SPECC1, SPG21, SPIB, SPRED1, SPTSSA, SREK1, SRXN1, ST3GAL1, ST7, STEEP1, STN1, SUMO1, SYN1,
TAF8, TCP1, TCTN1, TDP2, TGM5, THOC3, TIMM22, TIPE2, TLCD1, TLCD5, TMEM147, TMEM150A, TMEM164, TNFSF4, TOMT, TRAF1, TRAPPC2L, TRO, TRUB1, TSPAN4, TTLL1, TUBA3C, TUBA3D, TUBB2A, TUBB2B,
TVP23B, TVP23C, TVP23C-CDRT4, TWSG1, UGT2B10, UGT2B11, UGT2B15, UGT2B17, UGT2B28, UGT2B4, UGT2B7, UNC5C, USP51, UXT, VASH2, VPS35L, VPS50, WDR89, WIPI2, WRAP53, WSB2, YIPF2, YWHAG, ZFAND6, ZFP30,
ZFP82, ZNF250, ZNF260, ZNF362, ZNF486, ZNF506, ZNF583, ZNF606, ZNF679, ZNF722, ZNF735, ZNF880, ZSCAN18, ZSCAN2, ZSCAN5A, ZSCAN5B, ZSCAN5C, ZSCAN5DP
